Compounds and their targets, DGIdb
Organism: Homo sapiens

Aza-phenalene-3-ketone derivative 1: PARP1 (TTD)
Benzimidazole carboxamide derivative 1: PARP1 (TTD)
Dihydrodiazepinocarbazolone derivative 2: PARP1 (TTD)
Dihydropyrido phthalazinone derivative 2: PARP1 (TTD)
Phthalazine derivative 2: PARP1 (TTD)
Phthalazine ketone derivative 3: PARP1 (TTD)
PMID27841036-Compound-23: PARP1 (TTD)
PMID27841036-Compound-38: PARP1 (TTD)
PMID27841036-Compound-V: PARP1 (TTD)
Quinazolinedione derivative 2: PARP1 (TTD)
Tricyclic indole compound 13: PARP1 (TTD)
NICARAVEN: PARP1 (TTD)
Intravenous minocycline: PARP1 (TTD)
Rubraca rucaparib: PARP1 (TTD)
MP-124: PARP1 (TTD)
AG140699: PARP1 (TTD)
3-oxo-2,3-dihydro-1H-indazole-4-carboxamide derivative 5: PARP1 (TTD)
3-phenyl isoquinolin-1(2H) derivative 2: PARP1 (TTD)
4-Carboxamido-isoindolinone derivative 1: PARP1 (TTD)
4-Carboxamido-isoindolinone derivative 3: PARP1 (TTD)
7-azaindole derivative 8: PARP1 (TTD)
Phthalazine derivative 3: PARP1 (TTD)
Phthalazine ketone derivative 1: PARP1 (TTD)
PMID27841036-Compound-33: PARP1 (TTD)
PMID27841036-Compound-36: PARP1 (TTD)
Tetra/penta-cyclic pyridophthalazinone derivative 1: PARP1 (TTD)
3-oxo-2,3-dihydro-1H-indazole-4-carboxamide derivative 3: PARP1 (TTD)
4-Carboxamido-isoindolinone derivative 5: PARP1 (TTD)
7-azaindole derivative 9: PARP1 (TTD)
Dihydropyrido phthalazinone derivative 1: PARP1 (TTD)
Phthalazine derivative 1: PARP1 (TTD)
Phthalazine ketone derivative 2: PARP1 (TTD)
PMID27841036-Compound-24: PARP1 (TTD)
PMID27841036-Compound-XI: PARP1 (TTD)
PMID27841036-Compound-XVII: PARP1 (TTD)
PMID27841036-Compound-37: PARP1 (TTD); PARP2 (TTD)
Tetra-cyclic pyridophthalazinone derivative 1: PARP1 (TTD); PARP2 (TTD)
Dihydrodiazepinocarbazolone derivative 1: PARP1 (TTD); PARP2 (TTD)
3-phenyl isoquinolin-1(2H) derivative 1: PARP1 (TTD); PARP2 (TTD); PARP3 (TTD)
INIPARIB: PARP1 (inhibitor, other/unknown; MyCancerGenome, TALC, TTD, TdgClinicalTrial); BRCA2 (CIViC)
